# GGA codon-amino acid adaptor activity

Organism: Candida parapsilosis CDC317
Source: Gene Ontology annotations
Aspect: molecular function
Evidence codes: ISM sequence model

A triplet codon-amino acid adaptor activity that recognizes a GGA codon.

Genes annotated directly (3):
- tG(UCC)1: enables, ISM PMID:9023104
- tG(UCC)2: enables, ISM PMID:9023104
- tG(UCC)3mt: enables, ISM PMID:9023104

Identifier: GO:0033463
Parent terms: is a triplet codon-amino acid adaptor activity
